# Leukemia, Lymphocytic, Acute, L1

Organism: Homo sapiens
Source: Harmonizome dataset HuGE Navigator Gene-Phenotype Associations
Set type: phenotype
Association: gene-phenotype associations by automated GWAS curation
Measurement: genetic association by text-mining

Genes (40):
CDKN2A, GSTP1, HLA-DRB1, CDKN1B, GSTM1, CYP3A5, NQO1, CDKN2B, HLA-DRB4, CDKN1A, TNF, MLH1, CYP3A4, MTHFR, HLA-DPB1, NOS3, ERCC1, RFC1, XRCC1, ABCG2, LEPR, CYP1A1, MSH3, KRAS, ABCB1,
GSTT1, CDK4, HLA-DRB3, CCND1, PRF1, MTRR, TPMT, TYMS, MTR, ERCC2, CBS, IL10, CYP2E1, PTPN11, FLT3
